# ceramide 1-phosphate transfer activity

Organism: Bos taurus
Source: Gene Ontology annotations
Aspect: molecular function
Evidence codes: IBA biological aspect of ancestor; IEA electronic annotation; ISS sequence or structural similarity

Removes a ceramide 1-phosphate from a membrane or a monolayer lipid particle, transports it through the aqueous phase while protected in a hydrophobic pocket, and brings it to an acceptor membrane or lipid particle.

Genes annotated directly (2):
- CPTP (ceramide-1-phosphate transfer protein): enables, IEA; ISS; IBA
- MTTP (microsomal triglyceride transfer protein): enables, IEA; ISS

Genes annotated directly: enables, IBA (4):
- CERT1 (ceramide transporter 1)
- GLTP (glycolipid transfer protein)
- GLTPD2 (glycolipid transfer protein domain containing 2)
- PLEKHA8 (pleckstrin homology domain containing A8)

Identifier: GO:1902388
Synonyms: ceramide 1-phosphate carrier activity
Parent terms: is a phospholipid transfer activity; is a ceramide transfer activity
